CORUM Protein Complexes
Organism: Homo sapiens
Source: Harmonizome
Proteins participating in complexes by manual literature curation

SMAD1-CBP complex: CREBBP, SMAD1
Grin2b-Lrp8 complex: GRIN2B, LRP8
Olfr992-Reep1 complex: REEP1
HD-RAB8A-OPTN complex: HTT, OPTN, RAB8A
RPAP1-RPB2-RPB3 complex: POLR2B, POLR2C, RPAP1
(E.F.G) complex: SNRPE, SNRPF, SNRPG
  A protein complex that comprises three core spliceosomal proteins, designated E, F, and G. Formation of the E.F.G complex is essential but not sufficient for the formation of a stable U1 snRNP complex. (Gene Ontology, GO_0034692)
SORT1-NGFR-NGFB complex: NGF, NGFR, SORT1
TF-FVIIa-FXa-TFPI complex: F10, F3, F7, TFPI
Cd2ap-Synpo complex: CD2AP, SYNPO
Mt3-Hsp84-Ck complex: CKB, HSP90AB1
SF3A1-SF3A2-SF3A3 complex: SF3A1, SF3A2, SF3A3
NEK2-NEK11 complex: NEK11, NEK2
Abcg5-Abcg4 complex: ABCG4, ABCG5
ITGAM-ITGB2-CD11 complex: CD63, ITGAM, ITGB2
GluR6a-GluR6b-KA2 complex: GRIK2, GRIK5
DLP1-hFIS1 complex: DNM1L, FIS1
Lnx1-Jam4 complex: IGSF5, LNX1
9-1-1 complex: HUS1, RAD1, RAD9A
AGPS-GNPAT complex: AGPS, GNPAT
Kif13a-AP1 complex: AP1B1, AP1M1, KIF13A
PIN1-AUF1 complex: HNRNPD, PIN1
POLR1B-RRN3 complex: POLR1B, RRN3
NDPKA-AMPKalpha1 complex: NME1, PRKAA1
Meprin A: MEP1A, MEP1B
Cask-Dlg1 complex: CASK, DLG1
Lingo1-Rtn4r-Tnfrsf19 complex: LINGO1, RTN4R, TNFRSF19
IL12RB1-IL12RB2 complex: IL12RB1, IL12RB2
Tacc1-chTOG-AuroraA complex: AURKA, CKAP5, TACC1
NCBP-NIP1 complex: NCBP1, NECAB3
  A conserved heterodimeric protein complex that binds to the 5' terminal cap structure m7G(5')ppp(5')N of nascent eukaryotic RNA polymerase II transcripts such as pre-mRNA and U snRNA. The consists of proteins known as CBP20 and CBP80, binds to cap structures in the nucleus, and is involved in pre-mRNA splicing, 3'-end formation, and RNA nuclear export. (Gene Ontology, GO_0005846)
Ryk-Wny1 complex: RYK, WNT1
